GO term: lipopolysaccharide-mediated signaling pathway
Species: Drosophila melanogaster
Database: Gene Ontology annotations
Description: The series of molecular signals initiated by the binding of a lipopolysaccharide (LPS) to a receptor on the surface of a target cell, and ending with the regulation of a downstream cellular process, e.g. transcription. Lipopolysaccharides are major components of the outer membrane of Gram-negative bacteria, making them prime targets for recognition by the immune system.
Identifier: GO:0031663
Synonyms: lipopolysaccharide-mediated signalling pathway; LPS-mediated signaling pathway
Parent terms: is a cell surface receptor signaling pathway; part of cellular response to lipopolysaccharide
Aspect: biological process
Evidence codes: IBA biological aspect of ancestor

Genes annotated directly (3):
- Traf6 (TNF-receptor-associated factor 6): involved in, IBA
- tub (tube): involved in, IBA
- pll (pelle): involved in, IBA
